Seminoma
Homo sapiens, Enrichr library Rare Diseases AutoRIF ARCHS4 Predictions

Set type: genes associated with a disease
Resource: https://amp.pharm.mssm.edu/geneshot/

Genes (200):
CYP2S1, HNRNPA3, PTBP1, PPM1G, PRPF8, CAD, ALYREF, MLEC, SEPTIN9, PODXL, APH1A, SENP3, IPO4, U2AF2, EIF4G1, ORC1, HNRNPA2B1, EPHA1, RCC2, FBXL19, KDM5C, TACC3, STK24, KLRG2, RFWD3,
LARGE2, NUP205, PHF13, PES1, MCM4, NDC1, ERF, RBPMS2, HNRNPUL1, TEAD4, CCAR2, MDN1, XPO1, TPX2, ATXN2L, MCM5, HNRNPM, USP7, IPO5, ESPL1, HNRNPD, TAF15, XAB2, TKT, SETD1A,
LIN28A, NUP153, RNPEP, CDC6, POU5F1, SPAG5, ZFP42, LMNB2, NAA50, TTLL12, NOP9, AHCY, NELFB, UNG, ARHGAP11A, EIF3B, CBS, HYOU1, KPNB1, MCM7, DCAF15, RCC1, PBX2, SEPHS1, POM121,
TICRR, PRDM14, BAG6, SLC16A1, TRIM71, BUB1B, DDX54, LSR, SERBP1, HCFC1, LRRC59, ESRP1, FANCI, HEATR1, HIRA, PRRC2A, SMG5, CCT3, PLCB3, DAZAP1, PHC1, GCN1, PABPC4, HNRNPU, HNRNPL,
ZDHHC5, MYBL2, ZSCAN10, GANAB, PRPF19, EEF2, UBTF, KIFC1, ACIN1, NCAPD2, EPHB4, CDCA5, G3BP1, CHAF1A, NANOGP8, PAICS, SND1, ABHD12B, NCAPG2, SRRT, LMNB1, PPRC1, PLK1, CLDN6, TENT5B,
CNOT1, C13orf42, RAVER1, PFAS, FOXM1, MCM3, SMARCD1, LRRK1, HDGF, LONP1, PRDX1, CCNA2, GATAD2A, LRPPRC, PHRF1, CSE1L, PARP1, KIF20A, TRRAP, UPF1, SUPT6H, STRN4, GLDC, WDR5, NACC1,
SNX5, MCM2, KIAA2013, RRP1B, CLUH, CDC25A, VARS1, ARHGEF16, F11R, KHSRP, VRTN, RPSA, KLF16, HASPIN, TRIM28, HNRNPAB, KCNK5, PSMD3, FUS, SFPQ, INCENP, POLD1, DHX37, E2F1, ILF3,
HSPD1, MYBBP1A, TRAF7, SLC1A5, CARM1, HNRNPF, MOGS, LARP1, PCBP1, CNOT3, CHERP, EIF3A, MDC1, SLC39A7, SMPD4, KIF2C, SNRNP200, SSRP1, BUB1, ABL1, EIF3C, NUP188, ANAPC1, ETF1, SPINDOC
